Organism: Drosophila melanogaster
Source: Gene Ontology annotations
Aspect: biological process
Evidence codes: IBA biological aspect of ancestor; IDA direct assay; IMP mutant phenotype

Genes annotated directly (9):
- Capa (Capability): involved in, IDA PMID:11959669
- CCKLR-17D1 (Cholecystokinin-like receptor at 17D1): involved in, IDA PMID:11846406
- CG7497 (uncharacterized protein): involved in, IBA
- Dsk (Drosulfakinin): involved in, IDA PMID:11846406
- FMRFa (FMRFamide): involved in, IDA PMID:30110323
- FMRFaR (FMRFamide Receptor): involved in, IDA PMID:12438685; IMP PMID:30110323
- Lk (Leucokinin): involved in, IDA PMID:10574744; IDA PMID:12163486
- Lkr (Leucokinin receptor): involved in, IDA PMID:12163486
- mir-14 (mir-14 stem loop): involved in, IMP PMID:25306920

Further genes annotated to more specific terms (2):
cac, fwe

GO term: positive regulation of cytosolic calcium ion concentration
Any process that increases the concentration of calcium ions in the cytosol.
Identifier: GO:0007204
Synonyms: cytosolic calcium ion concentration elevation; elevation of calcium ion concentration in cytosol; elevation of cytosolic calcium ion concentration
Parent terms: is a regulation of biological quality
Child terms with annotated genes: positive regulation of calcium ion transport into cytosol (1); positive regulation of presynaptic cytosolic calcium concentration (1)
